Pierson syndrome
Homo sapiens, Rat Genome Database disease ontology annotations

A syndrome characterized by nephrotic syndrome with diffuse mesangial sclerosis, proteinuria, microcoria, absence of the pupillary dilator muscle in the iris, ciliary muscle atrophy, and abnormal eye development with lens-shape, retinal and corneal anomalies that has material basis in homozygous or compound heterozygous mutation in the LAMB2 gene on chromosome 3p21.

Identifier: DOID:0060852
Synonyms: congenital nephrotic syndrome with ocular abnormalities and congenital myasthenic syndrome; microcoria and congenital nephrotic syndrome; microcoria-congenital nephrosis syndrome; microcoria-congenital nephrotic syndrome
Parent terms: is a autosomal recessive disease; is a nephrotic syndrome; is a pupil disease; is a Multiple Abnormalities; is a Eye Abnormalities
Evidence codes: EXP inferred from experiment; IAGP association of genotype and phenotype; ISO sequence orthology; ISS sequence or structural similarity

Genes annotated directly (3):
- LAMB2 (laminin subunit beta 2): EXP from CTD PMID:15367484; IAGP from ClinVar; IAGP from OMIM; 13 more
- DICER1 (dicer 1, ribonuclease III): IAGP from ClinVar PMID:19556464
- TNS2 (tensin 2): ISS from MouseDO
